# Alcoholic Intoxication

Organism: Homo sapiens
Source: DisGeNET, all sources
Class: Mental or Behavioral Dysfunction

Score 0.3 or more (32):
- ALDH2 (aldehyde dehydrogenase 2 family member)
- ADH1B (alcohol dehydrogenase 1B (class I), beta polypeptide)
- ADH1C (alcohol dehydrogenase 1C (class I), gamma polypeptide)
- ALDH1A1 (aldehyde dehydrogenase 1 family member A1)
- DRD4 (dopamine receptor D4)
- NR3C1 (nuclear receptor subfamily 3 group C member 1)
- AKR1A1 (aldo-keto reductase family 1 member A1)
- BCHE (butyrylcholinesterase)
- BDNF (brain derived neurotrophic factor)
- CD19 (CD19 molecule)
- CHAT (choline O-acetyltransferase)
- COX8A (cytochrome c oxidase subunit 8A)
- EIF4A2 (eukaryotic translation initiation factor 4A2)
- FYN (FYN proto-oncogene, Src family tyrosine kinase)
- GABRA1 (gamma-aminobutyric acid type A receptor subunit alpha1)
- GRIK1 (glutamate ionotropic receptor kainate type subunit 1)
- HSPA4 (heat shock protein family A (Hsp70) member 4)
- CXCL8 (C-X-C motif chemokine ligand 8)
- IL18 (interleukin 18)
- LBP (lipopolysaccharide binding protein)
- MPO (myeloperoxidase)
- MTHFR (methylenetetrahydrofolate reductase)
- MTR (5-methyltetrahydrofolate-homocysteine methyltransferase)
- OPRM1 (opioid receptor mu 1)
- PON1 (paraoxonase 1)
- RELA (RELA proto-oncogene, NF-kB subunit)
- REN (renin)
- ST6GAL1 (ST6 beta-galactoside alpha-2,6-sialyltransferase 1)
- SLC6A4 (solute carrier family 6 member 4)
- SOD2 (superoxide dismutase 2)
- TP53 (tumor protein p53)
- PER2 (period circadian regulator 2)

Score 0.1 to 0.3 (3):
- DRD2 (dopamine receptor D2)
- NPSR1 (neuropeptide S receptor 1)
- NPS (neuropeptide S)

Score below 0.1, mostly text-mined (17):
CAT, TLR4, CD40, GABRA2, GRM5, IL6, KCNMA1, MFGE8, NFKB1, SERPINE1, PPARG, ARHGEF7, NCOA6, ASCC1, GINS2, C20orf181, H3P40

UMLS: C0001969
